# mitochondrial ribosome binding

Organism: Xenopus tropicalis
Source: Gene Ontology annotations
Aspect: molecular function
Evidence codes: IBA biological aspect of ancestor

Binding to a mitochondrial ribosome.

Genes annotated directly (1):
- guf1 (GTP binding elongation factor GUF1): enables, IBA

Identifier: GO:0097177
Parent terms: is a ribosome binding
